Organism: Homo sapiens
Source: Harmonizome dataset HMDB Metabolites of Enzymes
Set type: metabolite
Association: protein-metabolite associations by manual literature curation
Measurement: association by literature curation

Genes (34):
CETP, CES1, APOB, CPT1A, APOA4, PNPLA3, PNLIP, CPT2, MGLL, SLC27A1, DGAT1, LIPF, PLB1, LPL, CEL, MOGAT1, CD36, CPT1B, LIPC, LIPE, PNLIPRP2, LIPA, MTTP, APOA1, LIPG,
DGAT2, P4HB, APOC3, APOE, MOGAT3, MOGAT2, PNPLA4, PNLIPRP1, APOA5

Gene set: TG(22:1(13Z)/22:2(13Z,16Z)/22:4(7Z,10Z,13Z,16Z))
Link: http://www.hmdb.ca/metabolites/HMDB51756
